# TNFRSF6B

Organism: Homo sapiens
Source: Harmonizome dataset Pathway Commons Protein-Protein Interactions
Set type: interacting protein
Association: protein-protein associations from low-throughput or high-throughput protein-protein interaction data
Measurement: association by data aggregation

tumor necrosis factor receptor superfamily, member 6b, decoy. This gene belongs to the tumor necrosis factor receptor superfamily. The encoded protein is postulated to play a regulatory role in suppressing FasL- and LIGHT-mediated cell death. It acts as a decoy receptor that competes with death receptors for ligand binding. Over-expression of this gene has been noted in gastrointestinal tract tumors. Read-through transcription into this gene from the neighboring upstream gene, which encodes regulator of telomere elongation helicase 1 (RTEL1), generates a non-coding transcript. [provided by RefSeq, Feb 2011] (NCBI Entrez Gene Database, 8771)

Genes (4):
- PPP1R7 (protein phosphatase 1 regulatory subunit 7)
- TNFSF15 (TNF superfamily member 15)
- FASLG (Fas ligand)
- TNFSF14 (TNF superfamily member 14)

Link: http://www.ncbi.nlm.nih.gov/gene/8771
